ZNF746 (Homo sapiens): relations recorded in curated interaction databases

ZNF746 interacts with ABCD3 (BioGRID) [PMID 25315684]; ABI1 (BioGRID) [PMID 25315684]; ACACA (BioGRID) [PMID 25315684]; ACLY (BioGRID) [PMID 25315684]; ACTN1 (BioGRID) [PMID 25315684]; AHSA1 (BioGRID) [PMID 25315684]; AIFM1 (BioGRID) [PMID 25315684]; AKAP8L (BioGRID) [PMID 25315684]; ALDH1B1 (BioGRID) [PMID 25315684]; AP1G1 (BioGRID) [PMID 25315684]; AP2A1 (BioGRID) [PMID 25315684]; AP2M1 (BioGRID) [PMID 25315684]; ATAD3A (BioGRID) [PMID 25315684]; ATP1A1 (BioGRID) [PMID 25315684]; ATP2A2 (BioGRID) [PMID 25315684]; ATP5F1A (BioGRID) [PMID 25315684]; ATP5F1B (BioGRID) [PMID 25315684]; ATP5F1C (BioGRID) [PMID 25315684]; ATP5PO (BioGRID) [PMID 25315684]; BYSL (BioGRID) [PMID 25315684]; CAD (BioGRID) [PMID 25315684]; CAND1 (BioGRID) [PMID 25315684]; CCL26 (IntAct) [PMID 33179750]; CCT3 (BioGRID) [PMID 25315684]; CCT4 (BioGRID) [PMID 25315684].
ZNF746 interacts with CCT6A (BioGRID) [PMID 25315684]; CDC5L (BioGRID) [PMID 25315684]; CDK1 (BioGRID) [PMID 25315684]; CEBPZ (BioGRID) [PMID 25315684]; CLTC (BioGRID) [PMID 25315684]; COPA (BioGRID) [PMID 25315684]; COPB2 (BioGRID) [PMID 25315684]; COQ8A (BioGRID) [PMID 25315684]; CPNE3 (BioGRID) [PMID 25315684]; CYC1 (BioGRID) [PMID 25315684]; CYFIP1 (BioGRID) [PMID 25315684]; DAP3 (BioGRID) [PMID 25315684]; DDB1 (BioGRID) [PMID 25315684]; DDX21 (BioGRID) [PMID 25315684]; DDX27 (BioGRID) [PMID 25315684]; DDX3X (BioGRID) [PMID 25315684]; DDX54 (BioGRID) [PMID 25315684]; DHX15 (BioGRID) [PMID 25315684]; DHX30 (BioGRID) [PMID 25315684]; DHX37 (BioGRID) [PMID 25315684]; DHX9 (BioGRID) [PMID 25315684]; DIABLO (IntAct/BioGRID) [PMID 21900206]; DIMT1 (BioGRID) [PMID 25315684]; DNAJB6 (BioGRID) [PMID 25315684]; DNAJC9 (BioGRID) [PMID 25315684].
ZNF746 interacts with DUSP23 (IntAct/BioGRID) [PMID 21900206]; DYNC1H1 (BioGRID) [PMID 25315684]; EEF2 (BioGRID) [PMID 25315684]; EFTUD2 (BioGRID) [PMID 25315684]; EIF3A (BioGRID) [PMID 25315684]; EIF3B (BioGRID) [PMID 25315684]; EIF3D (BioGRID) [PMID 25315684]; EIF3E (BioGRID) [PMID 25315684]; EIF3I (BioGRID) [PMID 25315684]; EIF3L (IntAct/BioGRID) [PMID 25315684, 28514442, 33961781]; ELAVL1 (BioGRID) [PMID 19322201]; ELK3 (IntAct/BioGRID) [PMID 35140242]; EPHA8 (IntAct/BioGRID) [PMID 21900206]; ERG (IntAct/BioGRID) [PMID 35140242]; ESR2 (BioGRID) [PMID 29509190]; FAM118B (IntAct/BioGRID) [PMID 21900206]; FAM120A (BioGRID) [PMID 25315684]; FARSA (BioGRID) [PMID 25315684]; FASN (BioGRID) [PMID 25315684]; FBL (BioGRID) [PMID 25315684]; FBLN5 (BioGRID) [PMID 33961781]; FES (IntAct/BioGRID) [PMID 21900206]; FEV (IntAct/BioGRID) [PMID 35140242]; FTSJ3 (BioGRID) [PMID 25315684]; GALK1 (BioGRID) [PMID 25315684].
ZNF746 interacts with GATA3 (IntAct/BioGRID) [PMID 35140242]; GCN1 (BioGRID) [PMID 25315684]; GLUD1 (BioGRID) [PMID 25315684]; GNL3 (BioGRID) [PMID 25315684]; GSK3B (IntAct/BioGRID) [PMID 21900206]; H1-1 (BioGRID) [PMID 25315684]; H1-10 (BioGRID) [PMID 25315684]; H1-2 (BioGRID) [PMID 25315684]; H2BC3 (BioGRID) [PMID 25315684]; H3-4 (BioGRID) [PMID 25315684]; HADHA (BioGRID) [PMID 25315684]; HADHB (BioGRID) [PMID 25315684]; HMOX2 (IntAct/BioGRID) [PMID 21900206]; HNRNPF (BioGRID) [PMID 25315684]; HNRNPM (BioGRID) [PMID 25315684]; HNRNPR (BioGRID) [PMID 25315684]; HSP90AB1 (BioGRID) [PMID 25315684]; HSP90B1 (BioGRID) [PMID 25315684]; IARS1 (BioGRID) [PMID 25315684]; IDH2 (BioGRID) [PMID 25315684]; IGF2BP1 (BioGRID) [PMID 25315684]; IGF2BP2 (BioGRID) [PMID 25315684]; IGF2BP3 (BioGRID) [PMID 25315684]; ILF2 (BioGRID) [PMID 25315684]; ILF3 (BioGRID) [PMID 25315684].
ZNF746 interacts with ILK (IntAct/BioGRID) [PMID 21900206]; IPO9 (BioGRID) [PMID 25315684]; IRS4 (BioGRID) [PMID 25315684]; KCNA4 (BioGRID) [PMID 33961781]; KLHL40 (IntAct/BioGRID) [PMID 28514442, 33961781]; LAS1L (BioGRID) [PMID 25315684]; LDHA (BioGRID) [PMID 25315684]; LDHB (BioGRID) [PMID 25315684]; LRPPRC (BioGRID) [PMID 25315684]; LRRC47 (BioGRID) [PMID 25315684]; LYAR (BioGRID) [PMID 25315684]; MAGED2 (BioGRID) [PMID 25315684]; MAP3K20 (IntAct/BioGRID) [PMID 21900206]; MAP3K7 (IntAct/BioGRID) [PMID 21900206]; MARS1 (BioGRID) [PMID 25315684]; MCCC1 (BioGRID) [PMID 25315684]; MCM3 (BioGRID) [PMID 25315684]; MOGS (BioGRID) [PMID 25315684]; MOV10 (BioGRID) [PMID 25315684]; MRPL11 (BioGRID) [PMID 25315684]; MRPL14 (BioGRID) [PMID 25315684]; MRPS17 (BioGRID) [PMID 25315684]; MRPS2 (BioGRID) [PMID 25315684]; MRPS23 (BioGRID) [PMID 25315684]; MRPS27 (BioGRID) [PMID 25315684].
ZNF746 interacts with MRPS28 (BioGRID) [PMID 25315684]; MRPS31 (BioGRID) [PMID 25315684]; MRPS34 (BioGRID) [PMID 25315684]; MRPS9 (BioGRID) [PMID 25315684]; MRTO4 (BioGRID) [PMID 25315684]; MSH2 (BioGRID) [PMID 25315684]; MSH6 (BioGRID) [PMID 25315684]; MT-CO2 (BioGRID) [PMID 25315684]; MTHFD1 (BioGRID) [PMID 25315684]; MTREX (BioGRID) [PMID 25315684]; MYBBP1A (BioGRID) [PMID 25315684]; MYC (BioGRID) [PMID 29628506]; MYH11 (BioGRID) [PMID 25315684]; MYH14 (BioGRID) [PMID 25315684]; MYL12A (BioGRID) [PMID 25315684]; MYO1B (BioGRID) [PMID 25315684]; MYO1C (BioGRID) [PMID 25315684]; MYO1D (BioGRID) [PMID 25315684]; MYOD1 (IntAct/BioGRID) [PMID 35140242]; NAA15 (BioGRID) [PMID 25315684]; NCKAP1 (BioGRID) [PMID 25315684]; NCL (BioGRID) [PMID 25315684]; NDUFS3 (BioGRID) [PMID 25315684]; NFIX (IntAct/BioGRID) [PMID 35140242]; NOC2L (BioGRID) [PMID 25315684].
ZNF746 interacts with NOC3L (BioGRID) [PMID 25315684]; NOL6 (BioGRID) [PMID 25315684]; NONO (BioGRID) [PMID 25315684]; NOP2 (BioGRID) [PMID 25315684, 33961781]; NOP56 (BioGRID) [PMID 25315684]; NOP58 (BioGRID) [PMID 25315684]; NOTCH2 (BioGRID) [PMID 33961781]; NPEPPS (BioGRID) [PMID 25315684]; NPHP1 (BioGRID) [PMID 33961781]; NPM1 (BioGRID) [PMID 25315684]; NSUN2 (BioGRID) [PMID 25315684]; NTPCR (BioGRID) [PMID 25315684]; NUP107 (BioGRID) [PMID 25315684]; NUP160 (BioGRID) [PMID 25315684]; OSBPL8 (BioGRID) [PMID 25315684]; OTUB1 (BioGRID) [PMID 25315684]; PABPC3 (BioGRID) [PMID 25315684]; PABPC4 (BioGRID) [PMID 25315684]; PARP1 (BioGRID) [PMID 25315684]; PAX6 (IntAct/BioGRID) [PMID 35140242]; PAX7 (IntAct/BioGRID) [PMID 35140242]; PC (BioGRID) [PMID 25315684]; PCCA (BioGRID) [PMID 25315684]; PCCB (BioGRID) [PMID 25315684]; PDHB (BioGRID) [PMID 25315684].
ZNF746 interacts with PFKL (BioGRID) [PMID 25315684]; PFKM (BioGRID) [PMID 25315684]; PGAM5 (BioGRID) [PMID 25315684]; PGK1 (BioGRID) [PMID 25315684]; PGM3 (BioGRID) [PMID 25315684]; PHB1 (BioGRID) [PMID 25315684]; PHB2 (BioGRID) [PMID 25315684]; PIAS4 (BioGRID) [PMID 27086851]; PKM (BioGRID) [PMID 25315684]; PNMA2 (BioGRID) [PMID 33961781]; POLD1 (BioGRID) [PMID 25315684]; POLDIP3 (BioGRID) [PMID 25315684]; POLRMT (BioGRID) [PMID 25315684]; PPP2R2C (IntAct/BioGRID) [PMID 26186194, 28514442, 33961781]; PPP6R3 (BioGRID) [PMID 25315684]; PRKAR1B (BioGRID) [PMID 33961781]; PRKDC (BioGRID) [PMID 25315684]; PRKN (IntAct/BioGRID) [PMID 21376232]; PRKRA (IntAct/BioGRID) [PMID 21900206]; PRPF31 (BioGRID) [PMID 25315684]; PRPF6 (BioGRID) [PMID 25315684]; PRPF8 (BioGRID) [PMID 25315684]; PSMC1 (BioGRID) [PMID 25315684]; PSMD2 (BioGRID) [PMID 25315684]; PSMD3 (BioGRID) [PMID 25315684].
ZNF746 interacts with PTCD3 (BioGRID) [PMID 25315684]; PUF60 (BioGRID) [PMID 25315684]; PWP2 (BioGRID) [PMID 25315684]; RACK1 (BioGRID) [PMID 25315684]; RAI14 (BioGRID) [PMID 25315684]; RANBP2 (BioGRID) [PMID 25315684]; RARA (BioGRID) [PMID 25315684]; RBM28 (BioGRID) [PMID 25315684]; RBM39 (BioGRID) [PMID 25315684]; RBMX (BioGRID) [PMID 25315684]; RFC4 (BioGRID) [PMID 25315684]; RFC5 (BioGRID) [PMID 25315684]; RIOX1 (BioGRID) [PMID 25315684]; RNF4 (BioGRID) [PMID 32197837]; RPL10 (BioGRID) [PMID 25315684]; RPL10A (BioGRID) [PMID 25315684]; RPL10L (BioGRID) [PMID 25315684]; RPL13 (BioGRID) [PMID 25315684]; RPL13A (BioGRID) [PMID 25315684]; RPL14 (BioGRID) [PMID 25315684]; RPL18 (BioGRID) [PMID 25315684]; RPL21 (BioGRID) [PMID 25315684]; RPL23 (BioGRID) [PMID 25315684]; RPL23AP5 (BioGRID) [PMID 25315684]; RPL26L1 (BioGRID) [PMID 25315684].
ZNF746 interacts with RPL27A (BioGRID) [PMID 25315684]; RPL28 (BioGRID) [PMID 25315684]; RPL3 (BioGRID) [PMID 25315684]; RPL34 (BioGRID) [PMID 25315684]; RPL35 (BioGRID) [PMID 25315684]; RPL36 (BioGRID) [PMID 25315684]; RPL4 (BioGRID) [PMID 25315684]; RPL5 (BioGRID) [PMID 25315684]; RPL6 (BioGRID) [PMID 25315684]; RPL7 (BioGRID) [PMID 25315684]; RPL7A (BioGRID) [PMID 25315684]; RPL8 (BioGRID) [PMID 25315684]; RPLP0 (BioGRID) [PMID 25315684]; RPLP2 (BioGRID) [PMID 25315684]; RPN1 (BioGRID) [PMID 25315684]; RPN2 (BioGRID) [PMID 25315684]; RPS11 (BioGRID) [PMID 25315684]; RPS12 (BioGRID) [PMID 25315684]; RPS15 (BioGRID) [PMID 25315684]; RPS15A (BioGRID) [PMID 25315684]; RPS16 (BioGRID) [PMID 25315684, 33961781]; RPS17 (BioGRID) [PMID 25315684]; RPS2 (BioGRID) [PMID 25315684]; RPS23 (BioGRID) [PMID 25315684]; RPS24 (BioGRID) [PMID 25315684].
ZNF746 interacts with RPS27L (BioGRID) [PMID 25315684]; RPS4Y1 (BioGRID) [PMID 25315684]; RPS4Y2 (BioGRID) [PMID 25315684]; RPS6 (BioGRID) [PMID 25315684]; RPS6KA6 (IntAct/BioGRID) [PMID 21900206]; RPS9 (BioGRID) [PMID 25315684]; RPSA (BioGRID) [PMID 25315684]; RRP12 (BioGRID) [PMID 25315684]; SART3 (BioGRID) [PMID 25315684]; SENP3 (BioGRID) [PMID 25315684, 35623300]; SF3B3 (BioGRID) [PMID 25315684]; SFPQ (BioGRID) [PMID 25315684]; SFXN1 (BioGRID) [PMID 25315684]; SFXN4 (BioGRID) [PMID 25315684]; SKIC2 (BioGRID) [PMID 25315684]; SKIC3 (BioGRID) [PMID 25315684]; SLC25A1 (BioGRID) [PMID 25315684]; SLC25A11 (BioGRID) [PMID 25315684]; SLC25A12 (BioGRID) [PMID 25315684]; SLC25A13 (BioGRID) [PMID 25315684]; SLC25A3 (BioGRID) [PMID 25315684]; SLC25A4 (BioGRID) [PMID 25315684]; SLC25A5 (BioGRID) [PMID 25315684]; SLX9 (BioGRID) [PMID 25315684]; SMN1 (BioGRID) [PMID 25315684].
ZNF746 interacts with SMN2 (BioGRID) [PMID 25315684]; SNRNP200 (BioGRID) [PMID 25315684]; SRP14 (BioGRID) [PMID 25315684]; SRP68 (BioGRID) [PMID 25315684]; SRP72 (BioGRID) [PMID 25315684]; SRSF1 (BioGRID) [PMID 25315684]; SRSF3 (BioGRID) [PMID 25315684]; SYNCRIP (BioGRID) [PMID 25315684]; TARDBP (BioGRID) [PMID 25315684]; TBL3 (BioGRID) [PMID 25315684]; TBXT (IntAct/BioGRID) [PMID 35140242]; TCP1 (BioGRID) [PMID 25315684]; TEX19 (BioGRID) [PMID 33961781]; TIMM44 (BioGRID) [PMID 25315684]; TIMM50 (BioGRID) [PMID 25315684]; TNIP2 (BioGRID) [PMID 27609421]; TPM1 (BioGRID) [PMID 25315684]; TRIM25 (BioGRID) [PMID 25315684]; TRIM28 (BioGRID) [PMID 25315684, 31856708]; TRIM37 (BioGRID) [PMID 32908313]; TUBB2A (BioGRID) [PMID 25315684]; TUBGCP2 (BioGRID) [PMID 25315684]; TUFM (BioGRID) [PMID 25315684]; U2AF1 (BioGRID) [PMID 25315684]; UBE2E3 (BioGRID) [PMID 27086851].
ZNF746 interacts with UBE3A (BioGRID) [PMID 25315684]; UBR5 (BioGRID) [PMID 25315684]; UNC45A (BioGRID) [PMID 25315684]; UQCRC2 (BioGRID) [PMID 25315684]; USP9X (BioGRID) [PMID 25315684]; WASF1 (BioGRID) [PMID 25315684]; WBP11 (BioGRID) [PMID 25315684]; WDR3 (BioGRID) [PMID 25315684]; XRCC5 (BioGRID) [PMID 25315684]; YBX3 (BioGRID) [PMID 25315684]; ZMYM2 (BioGRID) [PMID 32891193]; ZNF212 (IntAct/BioGRID) [PMID 25315684, 28514442, 33961781]; ZNF282 (BioGRID) [PMID 25315684]; ZNF324B (IntAct/BioGRID) [PMID 28514442, 33961781]; ZNF398 (IntAct/BioGRID) [PMID 28514442, 33961781]; ZNF767P (BioGRID) [PMID 33961781]; ZNF777 (BioGRID) [PMID 31856708]; ZNF783 (BioGRID) [PMID 25315684].